Phenotype: photoreceptor cell R7
Species: Drosophila melanogaster
Database: FlyBase phenotype annotations (phenotypic class, or the anatomical structure affected)
Description: Inner photoreceptor cell of the ommatidium whose rhabdomere is located distally, directly above that of R8 (Wernet and Desplan, 2004). It has a single axon that extends through a single column of the lamina without making synapses (Fischbach and Dittrich, 1989). This axon crosses the first optic chiasm and extends through a single column of the medulla where it makes pre-synaptic contacts, mainly in medulla layers M1 and M5 (Takemura et al., 2008), before terminating in M6 (Gao et al., 2008; Sancer et al., 2019). It forms reciprocal inhibitory histaminergic synapses with the R8 photoreceptor of the same optic column (Schnaitmann et al., 2018), with a large proportion in the first optic chiasm (Kind et al., 2021).
Identifier: FBbt:00004225
Synonyms: lamina receptor cell R7; R7
Parent terms: is a inner photoreceptor cell
Child terms with annotated genes: rhabdomere R7 (11); photoreceptor cell R7 stalk (1); photoreceptor cell R7 of yellow ommatidium (2); photoreceptor cell R7 of pale ommatidium (2)

Genes whose perturbation gives this phenotype (122):
- Actbeta (Activin-beta): Actβ<CM.UAS> (somatic clone) PMID:18054857
- alph (alphabet): alph<c04528> (increased number) PMID:16600208; alph<S-331> (increased number) PMID:16600208
- aop (anterior open): aop<pok-x8> (ectopic) PMID:8575295; aop<A141> (increased number) PMID:16600208; aop<A141> PMID:8643523; 16 more
- Apc (APC-like): Apc<Q8> PMID:9657150
- ari-1 (ariadne 1): ari-1<3747> (somatic clone) PMID:10880484
- B-H1 (BarH1): B-H1<sev.PH> PMID:9705222
- babo (baboon): babo<52> (somatic clone) PMID:18054857; babo<9> (somatic clone) PMID:18054857
- ben (bendless): ben<1> PMID:8182464
- bif (bifocal): bif<R47> PMID:12467587
- boss (bride of sevenless): boss<HSB> (ectopic) PMID:1339673; boss<1> PMID:7924981; boss<1> PMID:10198042; 7 more
- bun (bunched): bun<rI043> PMID:7555710
- bur (burgundy): bur<e10> PMID:16322525; bur<k07130> PMID:16322525
- CadN (Cadherin-N): CadN<M19> (larval stage, somatic clone) PMID:31175213; CadN<Δ14> PMID:18400161; CadN<405> PMID:18978776; 8 more
- Cbl (Cbl proto-oncogene): Cbl<K26> (somatic clone) PMID:18197257; Cbl<hs.2sev> PMID:9121472
- Cds (CDP-diacylglycerol synthase): Cds<1> PMID:7816135
- CG13392 (uncharacterized protein): Tmem126<39-565>; Tmem126<17-1362>
- CG2926 (uncharacterized protein): CG2926<HK251>
- cnk (connector enhancer of ksr): cnk<E-1222> PMID:9814705; cnk<sag13L> PMID:10906455; cnk<hs.sev.Tag:FLAG> PMID:9814705; 3 more
- cno (canoe): cno<mis1> PMID:10639730
- csw (corkscrew): csw<G547E.hs.2sev> PMID:8620840; csw<G547E.hs.2sev> PMID:9582352; csw<lf> (maternal effect) PMID:11014820; 8 more
- cutlet (cutlet): cutlet<rJ865a> PMID:11161570; cutlet<J1> PMID:11161570
- dac (dachshund): dac<P> PMID:7821215; dac<1> PMID:7821215
- Delta (delta): Delta<UAS.cHa> PMID:19153610
- dock (dreadlocks): dock<04723> PMID:10848599; dock<04723> (somatic clone) PMID:10848599; dock<W362>
- dos (daughter of sevenless): dos<2.42> PMID:10601017; dos<Y854F.hs.2sev> PMID:10601017; dos<R31> PMID:12128212; 3 more
- drk (downstream of receptor kinase): drk<e0A> PMID:8930392
- Dsor1 (Downstream of raf1): Dsor1<Su7> PMID:9136016; Dsor1<XS520> PMID:10394362; Dsor1<Su1> PMID:8812105; 7 more
- E(sina)1 (Enhancer of seven in absentia 1): E(sina)1<D1> PMID:7972125
- E(sina)3 (Enhancer of seven in absentia 3): E(sina)3<K1> PMID:7972125
- E(sina)4 (Enhancer of seven in absentia 4): E(sina)4<K5> PMID:7972125
- E(sina)46C (Enhancer of seven in absentia at 46C): E(sina)46C<M1> PMID:7972125
- E(sina)6 (Enhancer of seven in absentia 6): E(sina)6<L3> PMID:7972125; E(sina)6<M4> PMID:7972125
- ed (echinoid): ed<k01102> (somatic clone, increased number) PMID:12835389; ed<4.12> (increased number) PMID:12835388; ed<slA12> (increased number) PMID:11171342
- Egfr::tor: Egfr::tor<t4021E.hs.sev> PMID:10215623
- emc (extra macrochaetae): emc<AP6> (larval stage, somatic clone) PMID:39041866; emc<AP6> PMID:19118542
- eql (equatorial-less): eql<2> PMID:7796535; eql<2> (somatic clone) PMID:7796535
- esc (extra sexcombs): esc<ΔGH> (somatic clone) PMID:9343430
- eya (eyes absent): eya<cli-IID> (somatic clone) PMID:9428512
- Fas2 (Fasciclin 2): Fas2<EB112> (somatic clone, third instar larval stage) PMID:19141676; Fas2<EB112> (cell non-autonomous, somatic clone, third instar larval stage) PMID:19141676
- fzr (fizzy-related): fzr<x-3> PMID:8885197
- gl (glass): gl<ES5> PMID:7972125
- gogo (golden goal): gogo<D869> (somatic clone) PMID:18341990
- Gycalpha99B (Guanylyl cyclase alpha-subunit at 99B): Gycα99B<1> PMID:11567060
- heca (headcase): heca<43> PMID:25210733
- hh (hedgehog): hh<bar3> PMID:10790333
- Hsp83 (Heat shock protein 83): Hsp83<H3> PMID:7972125
- ire (irregular eye): ire<UB6> PMID:1634999
- Jra (Jun-related antigen): Jra<S82A.T92A.T107A.hs.sev> PMID:8670899; Jra<Asp.hs.sev> (increased number) PMID:10903185; Jra<Asp.hs.sev> PMID:9224723; 1 more
- Kap-alpha3 (karyopherin alpha3): Kap-α3<16-8> (somatic clone) PMID:18054857; Kap-α3<17-76> (somatic clone) PMID:18054857; Kap-α3<D93> (somatic clone) PMID:18054857; 1 more
- Khc (Kinesin heavy chain): Khc<KB261>
- ksr::tor: ksr::tor<ΔNksr.hs.sev> PMID:11063696; ksr::tor<ΔNksr.hs.sev> PMID:16600208; ksr::tor<fl.hs.sev> PMID:9858547
- kst (karst): kst<2> PMID:9570776; kst<1> PMID:9570776
- Lar (Leukocyte-antigen-related-like): Lar<2127> (somatic clone) PMID:15673571; Lar<2127> (pupal stage, somatic clone) PMID:31353313; Lar<C12> (somatic clone) PMID:16864797; 7 more
- Liprin-alpha (Liprin-alpha): Liprin-α<oos> (somatic clone) PMID:16864797; Liprin-α<oos> PMID:21084592; Liprin-α<oos> PMID:16864797; 5 more
- Liprin-beta (Liprin-beta): Liprin-β<Δ51> PMID:21084592; Liprin-β<Δ83> PMID:21084592
- loaf (lost and found): loaf<MI00316-GFSTF.1> (adult stage, somatic clone) PMID:34003117; loaf<Δ20> (adult stage, somatic clone) PMID:34003117; loaf<Δ33> (adult stage, somatic clone) PMID:34003117
- lqf (liquid facets): lqf<glrs.Tag:FLAG> PMID:17179082
- lz (lozenge): lz<GMR.PD> (ectopic) PMID:12111211; lz<77a7> (third instar larval stage) PMID:20003234; lz<sev.PF> (increased number) PMID:19083999; 7 more
- mask (multiple ankyrin repeats single KH domain): mask<10.22> (somatic clone) PMID:11782402; mask<6.3> (somatic clone) PMID:11782402; mask<7.29> (somatic clone) PMID:11782402
- Med (Medea): Med<DX164>
- Met (Methoprene-tolerant): Met<27> (prepupal stage) PMID:20181742
- milt (milton): milt<AM472>
- Mkp3 (Mitogen-activated protein kinase phosphatase 3): Mkp3<P3> (adult stage, increased number) PMID:14701731
- msi (musashi): msi<DR563>
- N (Notch): N<act.sev> PMID:11114517; N<act.sev> PMID:9334275; N<ANK.sev> PMID:9334275; 12 more
- Nrt (Neurotactin): Nrt<M100> (somatic clone) PMID:9671493
- p53 (p53): p53<GMR.Ex> (third instar larval stage) PMID:19960025
- PDZ-GEF (PDZ domain-containing guanine nucleotide exchange factor): PDZ-GEF<E-174> PMID:24899161
- phyl (phyllopod): phyl<4> PMID:7859287; phyl<hs.sev> PMID:7859287; phyl<unspecified> PMID:9428512; 6 more
- PlexA (Plexin A): PlexA<MB09499> (P-stage) PMID:38738602; PlexA<22> (P-stage) PMID:38738602
- pnt (pointed): pnt<p2p3> (decreased number, larval stage, somatic clone - tissue specific) PMID:33253156; pnt<p2> (adult stage, decreased number) PMID:33253156; pnt<p2> (decreased number, larval stage) PMID:33253156; 3 more
- pnut (peanut): pnut<1> PMID:8181057; pnut<H2> PMID:7972125
- pros (prospero): pros<10419> PMID:12791270; pros<JO1> PMID:12791270
- PTP-ER (Protein tyrosine phosphatase-ERK/Enhancer of Ras1): PTP-ER<XE-3022> (increased number) PMID:12810595; PTP-ER<XE-3022> (increased number) PMID:16600208; PTP-ER<XE-2776> (ectopic) PMID:10394362; 2 more
- Ptp69D (Protein tyrosine phosphatase 69D): Ptp69D<D1689> (somatic clone) PMID:11683993; Ptp69D<H24> (somatic clone) PMID:10648243
- Rab6 (Rab6): Rab6<D23D> (somatic clone) PMID:21835342
- Raf (Raf oncogene): Raf<12> PMID:9155022; Raf<12> PMID:8722784; Raf<12> PMID:7859287; 8 more
- Raf::tor: Raf::tor<12D.sev> (ectopic) PMID:11784000; Raf::tor<13D.hs.sev> (increased number) PMID:11850406; Raf::tor<hs.sev> (increased number) PMID:11014820; 7 more
- Rap1 (Rap1 GTPase): Rap1<N17.hs2sev> PMID:22355117; Rap1<rvB3> (somatic clone) PMID:22355117; Rap1<R-1> PMID:1934069; 3 more
- Ras64B (Ras oncogene at 64B): Ras64B<V12.sev> PMID:1311054
- Ras85D (Ras oncogene at 85D): Ras85D<2F4> (ectopic) PMID:12932331; Ras85D<V12.sev> (ectopic) PMID:8670899; Ras85D<V12.ΔCAAX.sev> (ectopic) PMID:10906455; 30 more
- RasGAP1 (Ras GTPase activating protein 1): RasGAP1<rI533> PMID:1547500; RasGAP1<S1-11> PMID:10330487; RasGAP1<sxt-BJ61> PMID:1608933; 5 more
- rasp (rasp): rasp<T392> (somatic clone, third instar larval stage) PMID:16459296; rasp<T802> PMID:23902690
- rdgA (retinal degeneration A): rdgA<2> PMID:139462; rdgA<1> PMID:139462; rdgA<1> PMID:9183747; 1 more
- rdgB (retinal degeneration B): rdgB<2> PMID:9221785; rdgB<2> PMID:9334340; rdgB<7> PMID:139462; 1 more
- RhoGAP100F (Rho GTPase activating protein at 100F): RhoGAP100F<w46> (somatic clone) PMID:23238725; RhoGAP100F<CD> (somatic clone) PMID:23238725; RhoGAP100F<w46> (pupal stage, somatic clone) PMID:31353313; 1 more
- Rich (RIC1 homolog): Rich<1> (somatic clone) PMID:21835342; Rich<1> (cell autonomous, somatic clone) PMID:21835342; Rich<2> (somatic clone) PMID:21835342
- rl (rolled): rl<Sem> (ectopic, maternal effect) PMID:8124723; rl<2> PMID:28306024; rl<Su14> PMID:8812105; 15 more
- ro (rough): ro<sev.PI> PMID:1974228; ro<hs.sev1> PMID:1974229; ro<sev.PII> PMID:1974228; 1 more
- S (Star): S<2> (adult stage) PMID:22132213
- sbb (scribbler): sbb<2> (somatic clone) PMID:10804172
- scrt (scratch): scrt<jo11> (adult stage, somatic clone - tissue specific) PMID:39154080
- SdhA (Succinate dehydrogenase, subunit A (flavoprotein)): SdhA<LA374>
- Sema1a (Semaphorin 1a): Sema1a<Δcyto.UAS.Tag:MYC> PMID:16611816
- seq (sequoia): seq<SH1898> (adult stage, somatic clone) PMID:18978776; seq<5> (adult stage, somatic clone) PMID:18978776; seq<22> (adult stage, somatic clone) PMID:18978776; 1 more
- Ser (Serrate): Ser<S.GMR.Tag:MYC> PMID:9310338
- sev (sevenless): sev<1>; sev<1> PMID:1495974; sev<1> PMID:7796535; 60 more
- sev::tor: sev::tor<13D:Y2546F.hs.sev> PMID:7781603; sev::tor<13D:Y2546F.hs.sev> PMID:8681385; sev::tor<13D.hs.sev> PMID:7781603
- sina (seven in absentia): sina<700>; sina<2> PMID:2146028; sina<2> PMID:9267026; 9 more
- sl (small wing): sl<1> (adult stage) PMID:22132213; sl<6> (increased number) PMID:12807776; sl<8> (increased number) PMID:12807776; 13 more
- Smox (Smad on X): Smox<MB388> PMID:16951053; Smox<1> (somatic clone) PMID:18054857
- so (sine oculis): so<3> (somatic clone) PMID:9428512
- Socs36E (Suppressor of cytokine signaling at 36E): Socs36E<EY11> (increased number) PMID:19083999
- Sos (Son of sevenless): Sos<Cat.hs.sev> PMID:7725106; Sos<NCat.hs.sev> PMID:7725106; Sos<CatC.hs.sev> PMID:7725106; 13 more
- spi (spitz): spi<3> PMID:9845371; spi<s.sev> (ectopic) PMID:8929534; spi<1> PMID:9845371; 1 more
- Src64B (Src oncogene at 64B): Src64B<Δ540.hs.sev> PMID:8930392
- stan (starry night): stan<KS164>
- Su(H) (Suppressor of Hairless): Su(H)<EnR.hs.2sev> PMID:11463374; Su(H)<EnR.hs.2sev> (somatic clone) PMID:11463374
- svp (seven up): svp<1> (ectopic, somatic clone) PMID:18199577; svp<1> (ectopic) PMID:15966904; svp<1.sev> PMID:7789267; 5 more
- Ten-m (Tenascin major): Ten-m<628> (larval stage, somatic clone) PMID:17685476
- TfIIA-S (Transcription-factor-IIA-S): TfIIA-S<E73> PMID:8557194
- ThrRS (Threonyl-tRNA synthetase): ThrRS<41-252>
- trio (trio): trio<3> (pupal stage, somatic clone) PMID:31353313; trio<3> (somatic clone) PMID:23238725; trio<8> (somatic clone) PMID:10847683; 1 more
- Tsc1 (Tsc1): Tsc1<L115R> (somatic clone) PMID:15454083; Tsc1<Q600X> (somatic clone) PMID:25210733
- ttk (tramtrack): ttk<rM730> (somatic clone, increased number, third instar larval stage) PMID:20003234; ttk<1e11> (somatic clone, increased number, third instar larval stage) PMID:20003234; ttk<1> PMID:8643523; 4 more
- tutl (turtle): tutl<01085> (somatic clone) PMID:19906964
- unc-104 (uncoordinated-104): unc-104<170> (somatic clone) PMID:23238725
- unk (unkempt): unk<ex24> (somatic clone) PMID:25210733
- Vav (Vav guanine nucleotide exchange factor): Vav<3> (increased number, third instar larval stage) PMID:25813543; Vav<2> (increased number, third instar larval stage) PMID:25813543; Vav<3> (pupal stage, increased number) PMID:25813543; 1 more
- Vps4 (Vacuolar protein sorting 4): Vps4<3B1> (somatic clone, third instar larval stage) PMID:25790850
- Z0189: Z0189<Z0189> PMID:20404479
- Z2528: Z2528<Z2528> PMID:20404479

Further genes annotated to more specific terms (8):
- ss (spineless)
- amos (absent MD neurons and olfactory sensilla)
- oc (ocelliless)
- msk (moleskin)
- chp (chaoptin)
- PIP82 (PIP82)
- prom (prominin)
- Egfr (Epidermal growth factor receptor)
